GPAM
Homo sapiens, miEAA, miRTarBase mature

microRNAs (31):
- hsa-miR-101-3p
- hsa-miR-106b-5p
- hsa-miR-122b-3p
- hsa-miR-128-3p
- hsa-miR-155-5p
- hsa-miR-16-5p
- hsa-miR-17-5p
- hsa-miR-19a-3p
- hsa-miR-19b-3p
- hsa-miR-205-3p
- hsa-miR-20a-5p
- hsa-miR-20b-5p
- hsa-miR-21-3p
- hsa-miR-21-5p
- hsa-miR-216a-3p
- hsa-miR-27a-3p
- hsa-miR-27b-3p
- hsa-miR-3176
- hsa-miR-3190-5p
- hsa-miR-3681-3p
- hsa-miR-3922-3p
- hsa-miR-3926
- hsa-miR-4328
- hsa-miR-4480
- hsa-miR-484
- hsa-miR-513a-5p
- hsa-miR-519d-3p
- hsa-miR-548s
- hsa-miR-5571-5p
- hsa-miR-627-3p
- hsa-miR-93-5p
